Regulator: Stat6 (signal transducer and activator of transcription 6)
Species: Mus musculus
Database: RegNetwork

Targets (531):
0610040F04Rik, 2500004C02Rik, 2610016A17Rik, 2810433D01Rik, 4732471J01Rik, 4921511C10Rik, 4921531C22Rik, 4930542C21Rik, A630012P03Rik, A630075F10Rik, Abcc4, Abi1, Acaa2, Actbl2, Adam29, Adam8, Adamts1, Adamts12, Adgrl2, Aebp1, Alg14, Ambp, Amigo3, Angpt1, Ank3,
Ankrd39, Apbb1, Arf3, Arhgap36, Arhgap44, Arid4b, Arrdc5, Ascl3, Asph, Atp1b4, Atp5pd, Atxn7l2, Bcl2l12, Bclaf1, Bet1, Bhlhe22, Bik, Bmpr1b, Boc, Brat1, Btbd9, Cacna1d, Calb2, Cbl, Ccdc14,
Ccl2, Ccl24, Ccnd1, Ccnd2, Ccnd3, Ccr7, Cd4, Cdk16, Cdkn2c, Cep15, Cep41, Cert1, Cftr, Chst14, Cish, Clec1b, Cnot6, Coq8b, Cox5b, Cpeb4, Cpsf2, Crebbp, Crem, Cxcl14, Cxcl17,
D730045A05Rik, Dact1, Dbp, Dclre1c, Dctn5, Dda1, Ddx19b, Dennd4a, Dlx4os, Drc7, Dtx2, Edn2, Egr1, Ehmt2, Eif4e, Elmo1, Emilin1, Enpp2, Ep300, Epb41l1, Esco2, Etv3, Etv5, F9, Fam124a,
Fat2, Fbxl9, Fcgr1, Fermt2, Fga, G630025P09Rik, Gal3st1, Ganab, Gart, Gata3, Gen1, Gfap, Gimap4, Glra2, Gltpd2, Glycam1, Gm10069, Gm14204, Gm15772, Gm15941, Gm4262, Gm8179, Gmppb, Gpr179, Gramd2a,
Grhl1, Gsk3a, Gtf3c5, Gzmb, H6pd, Hace1, Hhatl, Hjv, Homer2, Hook2, Hoxa2, Hoxb3, Hoxb4, Hoxb7, Hsd3b7, Id3, Ift80, Ighg1, Ikzf4, Il13, Il18bp, Il1r1, Il4, Il4ra, Il6,
Il9, Ilk, Ints5, Irak4, Irf1, Irf2bp1, Irf4, Irf9, Itgb3, Itih1, Itih4, Itpkc, Jade3, Jak1, Jak2, Jak3, Jun, Kcnk6, Kcnq4, Kera, Kif4, Klf5, Lcmt2, Litaf, Lmo1,
Lpo, Lpp, Lppos, Lrp1b, Lrrc8b, Lta, Ly6a, Ly6h, Man1a, Map2k3, Map3k14, Mapk12, Marchf11, Masp2, Med24, Med9, Mir1193, Mir1197, Mir133c, Mir145a, Mir146b, Mir154, Mir1895, Mir1904, Mir1907,
Mir1956, Mir26b, Mir3064, Mir3081, Mir3089, Mir3099, Mir323, Mir329, Mir369, Mir377, Mir3964, Mir409, Mir410, Mir412, Mir451a, Mir466j, Mir467g, Mir494, Mir496a, Mir5097, Mir5113, Mir5130, Mir541, Mir543, Mir6244,
Mir6341, Mir6342, Mir6346, Mir6357, Mir6368, Mir6390, Mir666, Mir679, Mir682, Mir687, Mir706, Mir710, Mir711, Mir717, Mir758, Mir759, Mir873b, Mir92b, mmu-let-7b-3p, mmu-let-7b-5p, mmu-let-7c-2-3p, mmu-let-7c-5p, mmu-miR-1193-3p, mmu-miR-1193-5p, mmu-miR-1197-3p,
mmu-miR-1197-5p, mmu-miR-1251-3p, mmu-miR-1251-5p, mmu-miR-128-2-5p, mmu-miR-128-3p, mmu-miR-132-3p, mmu-miR-132-5p, mmu-miR-135a-1-3p, mmu-miR-135a-5p, mmu-miR-144-3p, mmu-miR-144-5p, mmu-miR-145a-3p, mmu-miR-145a-5p, mmu-miR-146b-3p, mmu-miR-146b-5p, mmu-miR-148b-3p, mmu-miR-148b-5p, mmu-miR-150-3p, mmu-miR-150-5p, mmu-miR-154-3p, mmu-miR-154-5p, mmu-miR-15b-3p, mmu-miR-15b-5p, mmu-miR-16-2-3p, mmu-miR-16-5p,
mmu-miR-181a-1-3p, mmu-miR-181a-5p, mmu-miR-181b-1-3p, mmu-miR-181b-5p, mmu-miR-183-3p, mmu-miR-183-5p, mmu-miR-1897-3p, mmu-miR-1897-5p, mmu-miR-1929-3p, mmu-miR-1929-5p, mmu-miR-1957b, mmu-miR-1966-3p, mmu-miR-1966-5p, mmu-miR-1b-3p, mmu-miR-1b-5p, mmu-miR-212-3p, mmu-miR-212-5p, mmu-miR-218-1-3p, mmu-miR-218-2-3p, mmu-miR-218-5p, mmu-miR-26b-3p, mmu-miR-26b-5p, mmu-miR-297c-3p, mmu-miR-297c-5p, mmu-miR-3064-3p,
mmu-miR-3064-5p, mmu-miR-3067-3p, mmu-miR-3067-5p, mmu-miR-3068-3p, mmu-miR-3068-5p, mmu-miR-3081-3p, mmu-miR-3081-5p, mmu-miR-3084-3p, mmu-miR-3084-5p, mmu-miR-3089-3p, mmu-miR-3089-5p, mmu-miR-3092-3p, mmu-miR-3092-5p, mmu-miR-3098-3p, mmu-miR-3098-5p, mmu-miR-3099-3p, mmu-miR-3099-5p, mmu-miR-3110-3p, mmu-miR-3110-5p, mmu-miR-323-3p, mmu-miR-323-5p, mmu-miR-324-3p, mmu-miR-324-5p, mmu-miR-329-3p, mmu-miR-329-5p,
mmu-miR-344f-3p, mmu-miR-344f-5p, mmu-miR-369-3p, mmu-miR-369-5p, mmu-miR-374c-3p, mmu-miR-374c-5p, mmu-miR-377-3p, mmu-miR-377-5p, mmu-miR-409-3p, mmu-miR-409-5p, mmu-miR-410-3p, mmu-miR-410-5p, mmu-miR-412-3p, mmu-miR-412-5p, mmu-miR-463-3p, mmu-miR-463-5p, mmu-miR-465a-3p, mmu-miR-465a-5p, mmu-miR-465b-3p, mmu-miR-465b-5p, mmu-miR-466a-3p, mmu-miR-466a-5p, mmu-miR-466p-3p, mmu-miR-466p-5p, mmu-miR-467d-3p,
mmu-miR-467d-5p, mmu-miR-467e-3p, mmu-miR-467e-5p, mmu-miR-483-3p, mmu-miR-483-5p, mmu-miR-494-3p, mmu-miR-494-5p, mmu-miR-496a-3p, mmu-miR-496a-5p, mmu-miR-541-3p, mmu-miR-541-5p, mmu-miR-543-3p, mmu-miR-543-5p, mmu-miR-551b-3p, mmu-miR-551b-5p, mmu-miR-5615-5p, mmu-miR-666-3p, mmu-miR-666-5p, mmu-miR-669a-3p, mmu-miR-669a-5p, mmu-miR-669c-3p, mmu-miR-669c-5p, mmu-miR-679-3p, mmu-miR-679-5p, mmu-miR-692,
mmu-miR-758-3p, mmu-miR-758-5p, mmu-miR-770-3p, mmu-miR-770-5p, mmu-miR-877-3p, mmu-miR-877-5p, mmu-miR-878-3p, mmu-miR-878-5p, mmu-miR-880-3p, mmu-miR-880-5p, mmu-miR-881-3p, mmu-miR-881-5p, mmu-miR-92b-3p, mmu-miR-92b-5p, mmu-miR-96-3p, mmu-miR-96-5p, Mnt, Mpped2, Mrpl10, Mrpl34, Myc, Ncdn, Ncoa3, Ndufs2, Nfe2,
Nfkbib, Noa1, Nop9, Nppc, Nptx2, Nt5c2, Orc4, Oscar, Osm, Oxa1l, Parp14, Pcdhga3, Pcolce, Pcsk5, Pdcd4, Pdf, Pfn1, Pheta2, Pias1, Pias2, Pias3, Pias4, Pik3r5, Pim1, Pitpnb,
Pklr, Pla2g3, Plec, Pnkd, Pola1, Pold3, Polg2, Polr1a, Ppp2r3a, Prkd1, Prok1, Prpf4, Prph, Prss27, Psd, Psmd3, Ptges3l, Ptpn2, R3hdm2, Rab10, Rad54l2, Ranbp1, Rarg, Rasa1, Rbis,
Rdh1, Retnla, Rgl3, Rgs20, Ripk1, Rit1, Rnf41, Rp1l1, Rpl26, Rras, Rreb1, Sarm1, Satb1, Scaf11, Sdhaf2, Sele, Serpini1, Sertad3, Shank2, Sim2, Slc13a1, Slc25a14, Slc26a6, Slc9a5, Slc9a6,
Smarca4, Sncb, Snord37, Socs1, Socs2, Socs3, Socs4, Socs5, Socs7, Sod1, Spef1, Sphk1, Spin4, Sptbn2, Ssbp4, Stat1, Stat3, Stat5a, Stat6, Steap4, Sting1, Sympk, Syt5, Syt6, Tal1,
Tbk1, Tbx15, Tfap2c, Tgfb3, Thpo, Tlcd1, Tlr4, Tmbim6, Tmed2, Tmem253, Tmem43, Tmem60, Tmem74b, Tmprss13, Tnf, Trappc11, Trim10, Trim3, Txndc17, Tyk2, Usp6nl, Vasn, Vcan, Vip, Vrk1,
Wnt5a, Wsb1, Zbtb3, Zfp566, Zfp689, Zpld1
